# GOCC_TRANS_GOLGI_NETWORK_MEMBRANE

Organism: Mus musculus
Source: MSigDB 2026.2.Mm, GO cellular component

trans-Golgi network membrane

Members (65):
Arf1, Stx11, Nsg1, Ap1m2, Scamp3, Hid1, Cerk, Caln1, Pi4kb, Ap1s1, Tmem165, Tepsin, Atp7b, Slc30a5, Sting1, Atp2c2, Ap1b1, Ap1m1, Pick1, Arfip1, Nsg2, Llgl1, Cd2ap, Cabp7, Pld4,
Myo1b, Gnas, Ndst1, Atp7a, Rab11fip3, Ap1s3, Scamp1, Rab11a, Aftph, Vps13b, Nlrp3, Stx6, Asap1, Marchf1, Cptp, Ap1s2, Slc66a2, Tmem79, Cracr2a, Scamp4, AU040320, Fcmr, Clba1, Mmp24, Scamp2,
Fut9, Bpnt2, Baiap3, Rab31, Clip3, St3gal1, Scamp5, Lgr5, Kif13a, Slc9a8, Ap1g1, Bok, Arfip2, Slc30a6, Atp9a

Exact source: GO:0032588
